Organism: Sus scrofa
Source: Gene Ontology annotations
Aspect: biological process
Evidence codes: IEA electronic annotation

Genes annotated directly: involved in, IEA (4):
NCAPD2, NCAPH, SMC2, SMC4

GO term: positive regulation of chromosome condensation
Any process that activates or increases the frequency, rate or extent of chromosome condensation.
Identifier: GO:1905821
Synonyms: positive regulation of eukaryotic chromosome condensation; positive regulation of nuclear chromosome condensation; up regulation of chromosome condensation; up regulation of eukaryotic chromosome condensation; up regulation of nuclear chromosome condensation; up-regulation of chromosome condensation
Parent terms: is a regulation of chromosome condensation; is a positive regulation of chromosome organization
Regulates: positively regulates chromosome condensation
